microRNA: miR-20a
Species: Homo sapiens
Database: miRecords validated targets

Validated targets (2):
- E2F1 (E2F transcription factor 1): PMID 18025036
- VEGFA (vascular endothelial growth factor A): PMID 18320040
